Gene set: ileocecum
Species: Homo sapiens
Database: Harmonizome dataset TISSUES Text-mining Tissue Protein Expression Evidence Scores
Description: The ileum and cecum considered as one organ. (BRENDA Tissue and Enzyme Source Ontology, BTO_0002273)
Set type: tissue
Association: protein-tissue associations from automated text-mining of biomedical literature
Measurement: association by text-mining

Genes (1152):
TAC1, CD79A, SLC10A2, PYY, NOD2, LCT, NTS, KNG1, FABP6, GCG, CSN1S1, MPO, CBLIF, SST, CCK, TNF, GAST, MLN, CD4, TACR1, ALB, HTR3A, NR1H4, ALPL, ALPG,
ALPP, VIP, TLR4, HMGB1, IL10, TACR2, INS, ATG16L1, MUC2, IL6, CYP7A1, IL1B, KLHL27, PPY, LAP3, OCLN, TRPC7, SLC26A3, FGF19, GRP, PDYN, TACR3, ABCB1, CHGA, MGAM,
TLR2, AKR7A3, SI, GUSB, RDH11, HSD11B2, MADCAM1, CRP, CALCA, GIP, HRH3, SLC51A, OPRM1, ANPEP, SOD2, FOS, HRH1, IRGM, GOT2, CDX2, SLC51B, DNAH8, ABCC3, NPY, PSENEN,
ICAM1, CUBN, CFTR, CASP3, MUC3A, ACHE, SLC10A1, ODC1, ENO2, ABCB11, GAL, CALB1, GHRL, C5AR1, NPS, FAM3C, ACE, GUCY2C, DPP4, SLC15A1, TLR5, TFF3, GANAB, GANC, TREH,
PTGS2, CHAT, LYZ, ALPI, CHRFAM7A, DLD, RAB3D, PLA2G1B, TJP1, IGF1, MYD88, UGT2B4, CCKAR, CAT, NPR1, GPX2, KRT20, DEFA5, BCHE, CIBAR2, NOS2, MLNR, LTF, NQO1, CALB2,
SLC2A2, TSPO, GABBR1, ITGAM, TCN2, SYP, TGFB1, FOXP3, POMC, SELP, MYLK, HTR4, CLDN1, KRT7, SLC16A1, HMOX1, MANBA, GOT1, HRH2, SELL, CYP3A4, PRNP, GPX1, CPB1, BAX,
SLC22A4, HMGCR, SOCS2, DNTT, CCL2, GLP2R, ZNF135, ELAVL3, ABCC2, ST8SIA2, MLH1, MUC5B, CPA6, ABCG8, CD5, PCNA, FTH1, CALM2, CALM3, PTK7, CLDN7, CALM1, REG3A, FTL, ACP3,
PNOC, ABCG2, CCKBR, GLB1, SLC5A1, PTCH1, GPX5, C5AR2, ADM, DLG5, KIT, GPX4, EDN3, HM13, CBL, BBS2, CD68, APOLD1, NT5E, CXCL8, DECR1, SUMF2, PIGR, CLDN3, LGTN,
IL4, MUC4, ABCG5, FGFR4, S100G, PRH1, KRAS, VCAM1, EDNRA, IL2, AMY2A, RRBP1, NAALADL1, TCN1, SLC3A1, MUC6, FABP1, TP53, CLDN4, TRPV6, CD34, NR0B2, STK10, HPR, MSH2,
ADA, SLC5A2, GSTA1, UGT1A8, ARG2, CCND1, ITGA4, GSTA3, NPC1L1, CEACAM6, SLC60A2, GSTA4, CHRM2, GSTA2, ITGAE, ATP12A, CXCR2, IFITM1, SAA1, ATP4A, HP, SLC34A2, GLS2, LEP, CDX1,
TLR9, NCF4, HRAS, AASDHPPT, TRPV1, LITAF, PCLAF, UGT1A10, MEP1A, PROCR, CCL25, NOS3, LPA, JUN, SLC5A8, NRAS, GLS, NR3C1, IL17A, ADGRG4, ITGA2, HTR1A, REG3G, PPARG, STX2,
NMU, NOD1, KRTAP1-3, CXCL2, MIF, KRTAP1-1, HSPA4, NHERF1, SLC26A6, CNR1, PSMG1, CTRC, CMA1, RNASEH2A, ABCB4, UGT1A7, GGT1, CARD17P, CXCL1, LTB, ZNF365, JAG2, EDN1, MUC1, SLC39A11,
CD40LG, AKT1, NLE1, TYMS, GAA, CHRM3, UGT1A3, PLA2G4E, SLC1A5, KLB, UGT1A9, STOM, CCL20, HDAC11, MME, TBCC, IL23A, CDH1, TAC3, LY96, UGT1A5, UGT1A4, ADCY2, ACTB, SELE,
PTH, MEP1B, OMD, UGT1A1, CD40, SP6, NCAM1, GUCA2B, GPBAR1, NOL3, APOA4, ACTG1, FUT2, IGLV7-43, GLP1R, SLC22A5, GHSR, PER1, APOB, CTNNBIP1, LTBR, NFKBIA, FASLG, ATP8B1, EDNRB,
CRH, RNASEH2B, SORBS2, CAMP, IL1A, IRAK3, SLC35A2, CASP8, DNMBP, NR5A2, TAP1, MRPL33, ABCC4, CDK5RAP1, IFITM2, TF, CNOT2, FN1, TNFSF15, PLA2G2A, GP2, SLC11A1, RIPK3, OAZ1, NPPA,
PROK2, PNLIP, FFAR2, F2, FGF1, TRAC, ITGAL, TFDP3, BDKRB1, PMS2, AMBP, PER2, CLDN25, PPP1R12A, ENPEP, REG1A, CCR7, GAPDH, UCN, XDH, STAT3, CSN2, MYO5A, PTGDS, STX1A,
PPP1R14A, EGFR, F2RL1, TH, INTU, MMP9, TRPV5, PARP1, VDR, TNFRSF1A, SLC2A5, OPRL1, CXCR5, FGF7, PGF, UBE4A, CCR6, MRAP, SLC26A2, CXCL10, COASY, AKR1B1, TLR1, PLA2G4F, TMEM204,
APC, IL22, CD19, CHGB, SMUG1, S100A9, P2RX2, PTAFR, SLC9A3, CD44, THY1, CHRNA4, HSPD1, CCR5, MUC13, IGHV1-2, THADA, MARS2, TMPRSS15, ZNF213, SLC6A7, OR6B1, LACC1, DBH, CCL3,
PPARA, THOP1, B3GNT8, TLR3, TNFSF13B, DEFA6, TLR6, NOS1, APOA1, KCNMA1, NHERF2, SERPINC1, CTSB, TRGV1, SCAF8, MRPS7, B4GALNT2, CD86, MTO1, SLC6A14, GGH, CD276, IGFBP3, RAG2, SAA2,
CCL13, ADORA2A, NELFCD, MLX, CSF2, DPP8, CTRB2, PTPN2, PPIL6, LBP, AQP8, CCL21, MTOR, PRSS58, SERPINE1, MYL12A, TFF2, SLC30A1, XPNPEP1, ADORA1, TRH, STAT1, HBEGF, OR51E1, SLC5A12,
SCARB1, HBA2, CTRB1, NKX2-3, CTLA4, HSPA1A, OPRK1, ANXA5, IL7R, IL2RA, ALOX5, PTGS1, CALD1, PTPRC, OTC, MMP7, TRAF6, ADSL, SLC18A3, PTGIR, LYG2, RPIA, CALCB, CTSL, GPR119,
PRKD1, SULT1C2, SLC15A3, REL, TPH1, SLC39A4, SELPLG, RBP1, SOCS3, PTX3, PLAT, PLG, TNFRSF4, PIGB, PGLYRP1, ESAM, AVP, F3, MYLK3, CA7, IAPP, AGER, PRSS3, RHBDL1, TIMP1,
RELA, DHFR, B3GAT2, MMP2, CYP1A1, HBA1, PKM, IL11, SLC29A2, BCL2L11, RAG1, C1QTNF5, RETN, SDF4, PLB1, B3GAT1, NOCT, CRIP1, BCL6, C3, FASN, SLC11A2, CARTPT, GNAS, NF1,
STAT4, CXCL5, MRGPRF, HNF1A, WDHD1, SEL1L, IFNG, TRPC4, CD163, CLDN2, PDGFRA, SRPX2, ABCC8, MARS1, TREM1, VWF, ICAM3, EZR, AICDA, IDO1, STAT6, KNL1, IL1RN, PLA2G7, KRT18,
F8, TNFRSF1B, P2RX6, PPIG, FPGS, LRP2, CBS, ACOD1, SIX2, GSR, GSTM2, FGD1, PRSS1, CA2, DNAJC17, MFGE8, CYP1A2, REN, BDKRB2, SLC15A4, VPS13D, MAPK8, PLA2G4B, JMJD7-PLA2G4B, LCN2,
FAAH, REEP5, AMPD2, PCYT1A, NAALAD2, B3GALT5, GATA4, GRK2, H2AC13, H2AC15, MTTP, CLDN12, ANO1, G6PD, IARS1, PGM1, CRNKL1, MGP, MLANA, TRGV2, AMN, KLKB1, UTS2, CCR2, B2M,
PPT1, PPWD1, ANGPTL4, KHK, KCNN3, SMAD3, PLA2G10, GNAT3, FGF10, PGRMC1, CTSC, EPGN, RETNLB, NGF, SZRD1, CSN3, TK1, MED28, CPA5, MNX1, GLUL, PCSK2, MMUT, H2AC16, TNFRSF6B,
TBX22, SERPINA4, PNMA2, MKI67, NDUFA5, CES1, IGHV5-51, TBX21, ITGB2, RP9, AP1M2, ARRB1, CT47A9, CX3CR1, NFE2L2, HTR2C, CBLC, WT1, HCFC2, UCHL3, VEGFA, BCL2L1, DEFA4, APOE, MSH6,
FCAR, SLCO1B1, SUCLG2, SREBF1, TTR, ADRA2B, WTIP, C19orf48P, GADD45B, AP2M1, AGPS, APP, ARHGEF1, MYO9B, CD80, ADRB3, LY75, PRRC2A, PAQR7, MTX2, MMP1, CARD16, ITGB7, LGR5, CYLD,
IL5, UBA52, TMEM102, P2RX3, NPEPPS, DEFB1, SLC30A4, SLCO4C1, MLLT1, CRAT, WDFY2, GCC2, LATS1, SULT1A1, HAT1, SNED1, AQP3, SCG2, RHCE, PKN1, DUOX2, TLR7, NOX1, BAG5, PTPRN2,
MBOAT4, ARHGEF12, POLG2, SERPINB6, FUT4, TCF7L2, CD69, TAS2R10, PTGER4, KCNA1, SLC28A2, NR1I2, MTR, GALR1, CLDN15, ILK, ESR1, SPINK1, CABS1, MRGPRE, ALLC, SLC6A19, IL15, PTBP2, CD38,
SIRPA, SLCO2A1, SLC16A13, HSF1, IFI30, TCF4, IL9, TPRG1L, BSG, ANKRA2, SEMA4B, PIGG, GFM2, MAPK14, SLC5A7, GART, GGT2P, ADRB1, KCNN4, MDH1, FGB, SREBF2, ARSH, CYP8B1, THBD,
HOXA4, RORC, RNF34, BCL2, GAL3ST4, IFITM3, CLPS, PIK3C2A, CISH, AKR1D1, CGB7, FABP2, S100A8, UGT2B7, SHMT1, CD302, EFTUD2, MAPK3, CGB5, CTRL, PHF12, CDKN1A, CGN, CYP4B1, CTH,
HPGDS, GPI, CDKN2A, GPANK1, POR, ELANE, ATG5, ADRA2A, HK1, DEFA1B, SLC6A4, CS, CA1, CTSD, IL18, HSD17B6, GPT2, CGB3, STX10, ZG16, EDA2R, PCSK1, LRATD2, NSMCE2, EDAR,
TAS2R38, TRIB1, IRS2, STC1, ITPR2, SLC27A4, XCR1, TMEM38A, NDUFB9, MTSS1, TAS1R3, UCP2, PDX1, PAX4, NKX2-2, FGFR2, SCG5, FCAMR, PDZRN3, TEKT2, PRPF8, CUL4B, CPT1C, QARS, C1QTNF12,
EMILIN2, CALCOCO2, SPIB, NAP1L1, PDE4DIP, MCM4, USP18, SPOCK1, TBX4, ISL1, CLEC11A, LTA, KCP, COA8, CXCL13, TGFB2, MRC1, FOXM1, WNT2B, TNFRSF9, CCR1, IGIP, COL14A1, NUTM1, FNDC3A,
PAX6, ARL6, ATP5MC2, ATP5MC1, PDZK1, HDAC7, FDCSP, ATP5MC3, F11R, SLC39A1, PARVA, PDIA4, MUC7, PAX2, GFRA3, TMED1, BTNL2, DNAJC3, RHD, TIPE2, PHB1, UNG, IGSF6, MTX1, GARS1,
PITX2, LTA4H, LRRC38, ARAF, SERPINA10, SLC30A5, BIN3, PHC2, MLST8, NSL1, ADK, SND1, GSS, TRIP12, PLA2G5, MTUS1, IL11RA, LAMB1, PROKR1, CTSE, XPC, FCRL4, IFNE, HAND1, G0S2,
OR6B2, FABP3, FOXL1, CIDEB, DCT, AHSP, TREX1, ITGB8, SHH, ITGB6, CCL11, MS4A2, IGLV1-36, ATP6V1D, RAD51, OSBPL9, PHF20, IL2RB, WNT16, PPIE, DTX1, TJP3, FBXO32, GNG7, ITGB1,
IGLL1, UBD, PCGF2, RBFOX2, HOXD12, MBD4, PNPT1, NMUR1, EMILIN1, FZD3, TNFRSF19, TSPAN8, NFIL3, AURKC, GLRA2, CA10, CPA3, ICAM2, SCAF11, MFF, HES7, GZMH, SEPTIN4, RNASE2, STAB2,
JAZF1, FAXDC2, CREG1, TNFAIP6, POTEI, GAP43, ST6GALNAC1, POLR2A, ITGB4, ACT, HES2, CMBL, FAS, POTEF, PIK3CA, NPB, PNN, FAF2, CLIC1, DDX47, CANX, CD180, TREM2, KIF1B, CPA1,
TNFSF9, G6PC1, CA5A, NEK8, FGF2, CNTN3, HSPA12B, SMARCA2, LAX1, NIT2, SEMA3C, TNNI3, USP5, MID2, IFIT5, PITX1, GLA, IFNB1, ADAM28, SLC43A1, SUCLG1, CYBRD1, CD209, ROM1, NUP153,
IL13, TSPAN3, MOGAT2, RPS19BP1, RFC1, COIL, GPR17, YARS1, TFPI, PPP1R15A, FUT1, AQP10, PMP2, CD59, VKORC1, KRT8, AATF, TST, SYCE1, B3GNT3, PROK1, SHF, PPP2R5E, PRSS8, IL23R,
CCL4, NUDT2, AQP4, ENTPD2, MIR1273D, ABCE1, DPP7, GLUD2, SMTNL1, FANCA, MPIG6B, CEL, SPA17, HS3ST5, CD28, SLCO2B1, CHRM1, KIF16B, KLK3, TLR10, UBQLN3, RPL13, FLAD1, ZBTB20, PPARGC1A,
SCNN1B, NRP2, GCHFR, BTAF1, SLC6A20, IRX2-DT, FBLN5, MIB1, HPS4, ZNF77, ANXA13, GCC1, HSPB8, TFF1, GCGR, MAGEC1, TBXA2R, HSPA1B, CA6, TCF7, ACTG2, PGLYRP4, DEFB106B, PSMB6, MEGF6,
C4A, MSR1, C5, RPL13A, ICOSLG, COMT, SLC7A9, ARRB2, ST3GAL4, TOP1, IL27RA, MYL6, SLC7A1, ITM2B, HNF4A, DBT, CSPG5, NADK, SLC46A1, CHD4, SOS1, CD1B, CYS1, PTBP1, CKAP2,
SNRPD2, TNFAIP3
